Organism: Caenorhabditis elegans
Source: Alliance of Genome Resources disease annotations
Evidence codes: IEA electronic annotation

Associated genes (1):
- twnk-1 (SF4 helicase domain-containing protein): implicated via orthology, IEA based on TWNK (Hsa), Twnk (Mmu)

Disease: mitochondrial DNA depletion syndrome 7
A mitochondrial DNA depletion syndrome that is characterized by progressive ataxia, hypotonia, hyporeflexia, athetosis and sensory impairment and has material basis in autosomal recessive homozygous or compound heterozygous mutation in the C10ORF2 gene, which encodes the twinkle and twinky proteins, on chromosome 10q24.
Identifier: DOID:0080126
Synonyms: infantile onset spinocerebellar ataxia; IOSCA; mitochondrial DNA depletion syndrome 7 (hepatocerebral type); MITOCHONDRIAL HEPATOPATHY; MTDPS7; OHAHA syndrome
Parent terms: is a autosomal recessive cerebellar ataxia; is a Mitochondrial DNA Depletion Syndrome, Hepatocerebral Form, Autosomal Recessive
